Set: PBMC-L2-Intermediate B Cell
Species: Homo sapiens
Database: Enrichr library Azimuth 2023
Set type: marker genes of a cell type
Resource: https://azimuth.hubmapconsortium.org/

Genes (9):
- TNFRSF13B (TNF receptor superfamily member 13B)
- CD79B (CD79b molecule)
- BANK1 (B cell scaffold protein with ankyrin repeats 1)
- IGHM (immunoglobulin heavy constant mu)
- IGHD (immunoglobulin heavy constant delta)
- SAILR (survival associated immune regulatory RNA)
- AIM2 (absent in melanoma 2)
- CD79A (CD79a molecule)
- RALGPS2 (Ral GEF with PH domain and SH3 binding motif 2)
